# ion transmembrane transporter activity (GO:0015075)

Organism: Caenorhabditis elegans
Source: WormEnrichr library GO Molecular Function GeneRIF Predicted zscore
Set type: genes predicted for the term from their co-expression with genes already linked to it

Genes (200):
nhr-1, T06G6.3, nlp-50, gcy-32, unc-41, unc-80, srsy-2, T01C8.3, rbf-1, F54G2.1, nlp-21, ida-1, qui-1, mec-3, cmk-1, unc-2, cpna-5, kvs-1, cha-1, mtd-1, tag-180, R13H7.2, exp-2, flp-19, dgk-5,
nhr-158, unc-25, rhgf-1, npr-18, lgc-58, mec-17, unc-36, mpz-1, pde-4, flp-9, ZK54.3, npr-16, glb-24, mec-7, tmem-132, nssp-86, scd-2, frm-3, ZC132.9, cka-2, deg-3, madd-4, ZC132.3, wdr-54, npr-2,
lron-6, che-12, lgc-26, cab-1, mec-1, syd-1, tax-6, clh-2, pgal-1, F10E7.9, lite-1, jnk-1, irld-40, mec-12, unc-46, aex-3, ilcr-1, arcp-1, del-1, gcy-18, frpr-9, tig-2, W02C12.2, C15C7.4, kin-29,
H11E01.3, kcnl-3, ZC581.9, mec-9, twk-17, F28E10.1, npr-29, lev-10, W05F2.7, sipa-1, F32B5.7, mfsd-6, T09B9.3, ser-2, tsp-7, T12A7.2, F57C7.4, shl-1, nlp-17, nssp-58, lgc-4, flp-5, irk-1, sad-1, gsa-1,
unc-43, unc-13, unc-10, unc-58, sra-12, kvs-2, lim-9, kin-1, ins-30, acr-12, lurp-4, ZC443.4, znf-474, K05F1.6, B0222.1, glr-1, abts-3, lgc-38, dop-5, pitp-1, oig-5, shk-1, sbt-1, xbx-9, gar-2,
capa-1, F21D12.3, C34B4.3, daf-7, nrx-1, sphr-1, plc-1, nep-21, seb-3, C12D5.4, K09E4.4, klp-13, tbc-18, C26D10.6, slo-2, DH11.5, Y106G6G.2, pghm-1, nlp-99, K02F2.5, snet-1, F02C12.2, C02B8.3, gbb-2, F44G4.7,
sol-1, lron-5, glr-5, klp-4, kcc-2, unc-14, gpr-158, osm-10, slo-1, H10E21.5, ZC132.11, unc-9, lgc-57, ift-139, apt-9, cof-2, nep-11, pdf-1, Y9C2UA.1, acy-1, T28D6.5, tyra-3, cutl-15, pdfr-1, lgc-39,
lge-1, unc-79, acr-2, unc-18, T27A10.2, kcnl-1, C13G3.1, ZK265.7, unc-104, F26E4.3, cest-19, inx-1, rpy-1, lgc-36, frpr-2, mec-18, snt-4, unc-77, ins-3, trk-1, npr-28, mec-10, twk-43, F43C9.2, Y73F8A.5
